PROX1 (prospero homeobox 1)
Homo sapiens, ChEA3 tissue library, osteoblast

Content: genes co-expressed with the factor in samples of this tissue

Co-expressed genes (300):
RP1-179P9.3, AC005229.5, MTCO3P18, TNRC18P2, CTB-50L17.2, MRGPRG, MTND4P21, FAHD2P1, FRG2LP, HMGN1P19, MAPK6P2, MTND3P17, MTRF1LP2, NUS1P4, RP3-481A17.1, CTB-187L3.1, RP11-67H24.1, IGKV1OR-3, AC009502.1, RP11-137F15.1, RP11-15H20.2, GOLGA6L11P, ZDHHC20P1, HMGB1P9, MTATP6P24,
ZBTB8OSP2, RHOT1P3, RPL10AP5, AC013410.1, ILF2P2, ENSAP2, TCEA1P2, RP11-68I18.2, HK2P1, RPL23P4, RPL3P4, RP11-158C21.3, FTH1P15, RP11-14K2.1, RPS26P47, EEF1A1P5, RP11-288G3.3, MTND2P16, RP11-78H18.2, EEF1A1P16, EIF3IP1, PSMC1P8, SNRPEP4, RP11-377D9.1, CTB-63M22.1,
AC104843.3, NKX2-2, RP11-212D19.4, SNRPCP14, VDAC1P9, MTND2P9, RPL18AP3, RP11-76H14.2, RPS20P22, RP4-576H24.4, RP4-575N6.2, CTAGE9, RPS26P34, RP11-570P14.1, RPL36AP55, EVX1, SKINT1L, MTND5P12, CTD-3074O7.11, RWDD4P2, IGLV1-41, AC009336.19, RPS4XP20, HNRNPDP1, RP11-681N23.1,
TENT5D, RP3-507I15.1, EEF1A1P11, RP11-744H18.1, NPIPB11, PPP1R14BP3, RP11-101E5.7, SPTLC1P1, RPS4XP11, RP11-85G20.2, LLNLF-176F2.1, NPIPA7, RBMX2P2, FTH1P4, NACAP7, KRTAP16-1, GOLGA8T, RPSAP46, NUS1P1, SNX19P3, NPM1P34, MTATP6P1, RPL6P27, RP11-713H12.1, MTCYBP16,
RP11-544O24.2, MTND4LP30, RP11-231C14.4, GAPDHP28, NPIPB3, AC037482.2, RP11-104D3.2, CKS1BP3, C11orf21, KRT34, AC003006.7, ACTG1P11, ACTG1P2, RP11-1012A1.4, RPS26P11, RPL36AP21, ATP1B3P1, HNRNPA1P42, FTH1P16, RP11-193H5.2, RP11-159H22.1, RP11-534L6.3, CFL1P8, GPIHBP1, ASNSP4,
HMGN2P23, RP11-481E4.1, RPL36AP15, RP11-51F16.8, RP11-244H3.4, JSRP1, RP11-166B2.1, DDX10P2, AC096582.9, RP11-641D5.1, PPATP1, SNRPFP1, RPS2P4, RP11-234A1.1, NPIPA5, RP11-10F11.2, GS1-184P14.2, HMGN2P3, ST13P13, RP11-261C10.7, RP5-854E16.2, AC243587.1, HMGN2P5, PRSS21, RPS2P48,
NDUFC2-KCTD14, CTD-2369P2.12, RP11-598P20.5, RP11-436H11.1, RP11-69M1.4, RPSAP7, ABCC11, KRTAP1-5, RP11-404P21.8, RP11-474G23.1, RPS16P9, PSTPIP1, RP11-255I10.1, OR4F13P, ATP5MGP2, GNRHR2P1, GID4, SRP9P1, TECRP1, ARHGEF34P, CLK2P1, MTND5P11, AC004813.1, RP11-1217F2.9, AC006011.4,
FTH1P2, HCG4P5, RPS20P25, SIK1, DCP1B, SHANK2, RP11-402P6.12, AC024592.12, RP11-231C18.3, UBE2D3P2, AC098614.2, HNRNPA1P52, HNRNPA3P7, RP1-317E23.6, ITGB1P1, KRTAP1-3, NFIC, CTD-2014B16.2, AC004057.1, RPL36AP39, ATXN2, AC022210.2, UQCRHL, RP11-417J1.3, CTD-2244C20.1,
RPS10-NUDT3, HNRNPA1P57, SNX3, MTHFD2P4, FTH1P23, MBD2, PFN1P1, HOXD9, UGT2B15, PTMAP5, RP11-447L10.1, BMS1P12, RP3-437C15.1, FTH1P3, RP11-141P6.1, FDX1P1, RP11-192C21.1, LDHAP4, RP11-651P23.4, RPL23AP58, RP11-334L9.1, PABPC1P9, KRTAP4-16, EIF4BP9, CYTIP,
RP11-360O19.5, KB-226F1.4, TPT1P14, RP11-9D8.1, ABCD1P2, RPS26P15, AC105339.1, AC019129.1, NBEAL1, ABHD17AP6, BMS1P15, EEF1A1P25, RP5-1132H15.3, OR7E94P, NPM1P24, CNOT4, CLIP3, PVRIG2P, YBX1P10, TAOK3, RPS4XP8, HOXA7, RP11-747H12.7, RP11-640N20.9, AC009950.1,
RILPL1, ROS1, GAPDHP70, PARP1P1, RP11-761N21.2, RP11-76E16.2, MTATP6P17, RP11-274B21.2, AC104634.3, MTRNR2L7, GAS2L1P1, RP13-130D24.1, UBQLN4P1, SULF1, AC079922.2, TMEM233, ATF6B, AC009487.6, CTD-2021A8.3, RHBDF1P1, HHIPL2, PMS2P10, CITED2, HNRNPA3P3, DSG1,
FAM86B1, SPDYE5, RPS20P2, AC006486.9, SNAPC1, DYNC2I1, RPS20P24, C1DP5, BRPF3, PPIAP11, RP1-37E16.12, RP11-91K8.4, PIPSL, LDHAP7, FGF7P1, RAI2, EEF1A1P12, SYT4, RP11-144C15.2, YAP1P1, TPT1P11, NPM1P5, CALM2P1, FTH1P8, PPIAP13
